microRNA set: negative regulation of isotype switching
Species: Homo sapiens
Database: miEAA, miRPathDB GO Biological process mature

microRNAs (1):
hsa-miR-21-5p
